NUS1 (Saccharomyces cerevisiae): relations recorded in curated interaction databases

NUS1 interacts with COX18 (IntAct) [PMID 11283351]; FAT1 (BioGRID) [PMID 10515935]; GCN1 (IntAct/BioGRID) [PMID 11805837]; TOM1 (BioGRID) [PMID 27552055].